# Riddle syndrome

Organism: Xenopus laevis
Source: Alliance of Genome Resources disease annotations
Evidence codes: IEA electronic annotation

A syndrome that is characterized by increased radiosensitivity, immunodeficiency, mild motor control and learning difficulties, facial dysmorphism, and short stature, and that has material basis in homozygous or compound heterozygous mutation in the ring finger protein 168 (RNF168) gene on chromosome 3q29.

Associated genes (2):
- rnf168.L (ring finger protein 168, E3 ubiquitin protein ligase L homeolog): implicated via orthology, IEA based on RNF168 (Hsa)
- rnf168.S (ring finger protein 168, E3 ubiquitin protein ligase S homeolog): implicated via orthology, IEA based on RNF168 (Hsa)

Identifier: DOID:0090113
Synonyms: radiosensitivity-immunodeficiency-dysmorphic features-learning difficulties syndrome; RIDL; RNF168 deficiency; RNF168-related condition
Parent terms: is a autosomal recessive disease; is a syndrome; is a primary immunodeficiency disease; is a learning disability; is a Craniofacial Abnormalities
